Organism: Danio rerio
Source: Gene Ontology annotations
Aspect: molecular function
Evidence codes: IEA electronic annotation; ISS sequence or structural similarity

Genes annotated directly (1):
- hdac3 (histone deacetylase 3): enables, ISS; IEA

GO term: protein de-2-hydroxyisobutyrylase activity
Catalysis of the reaction: H2O + N6-(2-hydroxyisobutanoyl)-L-lysyl-[protein] = 2-hydroxy-2-methylpropanoate + L-lysyl-[protein].
Identifier: GO:0160010
Parent terms: is a hydrolase activity, acting on carbon-nitrogen (but not peptide) bonds, in linear amides
